Organism: Homo sapiens
Source: Harmonizome dataset DisGeNET Gene-Phenotype Associations
Set type: phenotype
Association: gene-phenotype associations curated from genetic association studies
Measurement: genetic association by data aggregation from genome-wide association and other genetic association studies

Genes (87):
ATRX, AP4E1, FBN1, ZDHHC9, TPM2, ATP7A, MYH7, GTF2IRD1, CENPE, SIX1, COL2A1, NSDHL, CEP152, NOTCH3, NALCN, SELENON, SIN3A, COL5A2, RFC2, WRN, MTM1, NEB, ELN, UBE3B, COL5A1,
SMS, NHS, NFIX, LMOD3, PLK4, PCNT, CHRNB1, SEMA3E, ATRIP, CLIP2, MYH3, TRIP11, TPM3, KBTBD13, HYOU1, COL1A1, FMR1, MYPN, TBX1, SLC16A2, TUBB4A, LMNA, CFL2, EYA1, PQBP1,
FBXL4, ATR, RECQL4, LIMK1, IRF2BPL, BCOR, TNNI2, SLC6A8, DDX3X, PAX3, NOG, MED12, SLC9A6, BLM, DSTYK, RLIM, UPF3B, OTUD6B, PBX1, CHD7, STEEP1, PHIP, ACTA1, NGLY1, GTF2I,
TNNT3, TRAIP, CPAP, KLHL41, ERCC4, RBBP8, TBL2, RYR1, LIG4, NSUN2, MITF, BAZ1B

Gene set: Narrow Face
Bizygomatic (upper face) and bigonial (lower face) width are both more than 2 standard deviations below the mean (objective); or, an apparent reduction in the width of the upper and lower face (subjective). (Human Phenotype Ontology, HP_0000275)
Link: https://www.disgenet.org/browser/0/1/0/C1837463
